nuclear origin of replication recognition complex
Schizosaccharomyces pombe, Gene Ontology annotations

A multisubunit complex that is located at the replication origins of a chromosome in the nucleus.

Identifier: GO:0005664
Synonyms: eukaryotic ORC; nuclear ORC
Parent terms: is a origin recognition complex; is a nuclear protein-containing complex; part of nuclear chromosome
Aspect: cellular component
Evidence codes: IBA biological aspect of ancestor; IDA direct assay; IEA electronic annotation; IPI physical interaction

Genes annotated directly (6):
- orc1 (origin recognition complex subunit Orc1): part of, IDA PMID:10535928; IPI PMID:10535928; IDA PMID:11689699; IDA PMID:11717425; 3 more
- orc2 (origin recognition complex subunit Orc2): part of, IDA PMID:10535928; IPI PMID:10535928; IDA PMID:11689699; IDA PMID:11717425; 2 more
- orc3 (origin recognition complex subunit Orp3): part of, IDA PMID:10535928; IPI PMID:10535928; IDA PMID:11689699; IDA PMID:11717425; 3 more
- orc4 (origin recognition complex subunit Orc4): part of, IDA PMID:10535928; IPI PMID:10535928; IDA PMID:11689699; IDA PMID:11717425; 2 more
- orc5 (origin recognition complex subunit Orc5): part of, IDA PMID:10535928; IPI PMID:10535928; IDA PMID:11689699; IDA PMID:11717425; 2 more
- orc6 (origin recognition complex subunit Orc6): part of, IDA PMID:10535928; IPI PMID:10535928; IDA PMID:11689699; IDA PMID:11717425; 3 more
